MP_DILATED_UTERUS
Mus musculus, MSigDB 2026.2.Mm, Mammalian Phenotype Ontology

stretched or widened luminal space of the female muscular organ of gestation

Exact source: MP:0001123

Members (9):
Adamts1, Gpc3, Ovol1, Lrp2, Cbl, Acsl4, Cables1, Pgr, Prkce
